# NrdR iModulon

Organism: Escherichia coli K-12 MG1655
Source: iModulonDB, dataset modulome
Method: independent component analysis of an RNA expression compendium
Expression variance explained: 0.23%

Member genes:
- nrdH (b2673): glutaredoxin-like protein [Post-translational modification, protein turnover,and chaperones]
- nrdI (b2674): dimanganese-tyrosyl radical cofactor maintenance flavodoxin NrdI [Nucleotide transport and metabolism]
- nrdE (b2675): ribonucleoside-diphosphate reductase 2 subunit alpha [Nucleotide transport and metabolism]
- nrdF (b2676): ribonucleoside-diphosphate reductase 2 subunit beta [Nucleotide transport and metabolism]
- nrdG (b4237): anaerobic ribonucleoside-triphosphate reductase activating protein [Post-translational modification, protein turnover,and chaperones]
- nrdD (b4238): anaerobic ribonucleoside-triphosphate reductase [Nucleotide transport and metabolism]

Regulator: NrdR
Function: Ribonucleoside reduction
Category: Nucleotide Metabolism
Overlap with the known regulon: precision 100%, recall 67%
